# probucol

Organism: Homo sapiens
Source: DSigDB
Evidence: approved drug, PubChem bioassay activity

Targets (3):
- S1PR4 (sphingosine-1-phosphate receptor 4)
- ABCA1 (ATP binding cassette subfamily A member 1)
- ALOX15 (arachidonate 15-lipoxygenase): IC50 14.0 uM
